Organism: Homo sapiens
Source: PathWhiz, Enrichment Map gene sets

Genes (37):
ADA ADCY2 ADSL ADSS2 AK1 AMPD1 APRT ATAD1 ATIC DGUOK ENTPD5 ENTPD8 GART GDA GMPR GMPS GUCY1A2 GUCY1B1 GUK1 HPRT1 IMPDH1 ITPA NME6 NT5C2 NUDT2
NUDT5 PAICS PDE10A PDE4D PFAS PNP PPAT PRPS1L1 RRM1 RRM2 TXN XDH

Pathway: Adenine Phosphoribosyltransferase Deficiency (APRT)
Identifier: PW000511
